histone H3K9 trimethyltransferase activity
Schizosaccharomyces pombe, Gene Ontology annotations

Catalysis of the reaction: L-lysyl9-[histone H3] + 3 S-adenosyl-L-methionine = 3 H+ + N6,N6,N6-trimethyl-L-lysyl9-[histone H3] + 3 S-adenosyl-L-homocysteine. This reaction is the successive addition of three methyl groups to the unmethylated lysine residue at position 9 of histone H3, producing histone H3K9me3.

Identifier: GO:0140949
Synonyms: histone H3K9 mono/di/trimethylase activity; histone H3K9 trimethylase activity; histone lysine N-trimethyltransferase activity (H3-K9 specific)
Parent terms: is a histone H3K9 methyltransferase activity
Aspect: molecular function
Evidence codes: EXP inferred from experiment; IEA electronic annotation

Genes annotated directly (1):
- clr4 (histone lysine H3-K9 methyltransferase (Suv39) Clr4): enables, EXP PMID:11283354; IEA
